Disease: Goldberg-Shprintzen syndrome
Species: Homo sapiens
Database: GenCC gene-disease validity submissions
Identifier: MONDO:0012280

Genes (1):
- KIFBP (kinesin family binding protein): definitive (autosomal recessive, ClinGen) PMID:15883926 PMID:18192286; strong (autosomal recessive, Labcorp Genetics (formerly Invitae)) PMID:15883926 PMID:23427148; supportive (autosomal recessive, Orphanet) PMID:15883926 PMID:23427148; definitive (autosomal recessive, G2P) PMID:15883926 PMID:21850686; 1 more
